peptide transmembrane transporter activity
Dictyostelium discoideum, Gene Ontology annotations

Enables the transfer of a peptide from one side of a membrane to the other.

Identifier: GO:1904680
Parent terms: is a transmembrane transporter activity
Aspect: molecular function
Evidence codes: IEA electronic annotation

Genes annotated directly (1):
- DDB_G0272550 (hypothetical protein): enables, IEA
